Organism: Homo sapiens
Source: Harmonizome dataset CCLE Cell Line Gene Mutation Profiles
Set type: cell line
Association: gene-cell line associations by mutation of gene in cell line
Measurement: gene mutation by hybrid capture sequencing

Genes (81):
CHD1 PRKDC ATRX AKAP9 CDK10 DST CACNB2 NFIA ITPR2 ZNF217 AIFM3 FURIN NTRK2 VDR KLK3 AURKC AKAP12 EDN1 IL21R TLK1 PCDH15 ADAMTS18 ATP11A TOX GOPC
TGFB2 KLK7 PAXIP1 REM1 RECQL4 PTK6 MAML3 PRKCA PAX3 TRIM33 STK31 OBSCN ADGRG4 HNF1A NCOA4 MAPKBP1 MET ERBB2 FOXO3 PIK3C2G ILK TTN VEGFC CREBBP PHF3
ERN1 ETV1 EPHA6 ITIH6 GRIA3 LIMK2 LRP1B NCAM1 NOTCH4 MAP3K14 BCL3 PMS1 IKBKE FASN CARD14 ADAM28 ADAM17 FLI1 NPR1 RASGRF1 MAP3K1 NR1H2 MAPK12 KAT6B CACNA1F
NLRP3 LMO1 BRD2 MIEN1 GUCY2C CLTCL1

Gene list: TE441T
disease: rhabdomyosarcoma (Cell Line Ontology, CLO_0009303)
